Organism: Xenopus tropicalis
Source: Gene Ontology annotations
Aspect: molecular function
Evidence codes: IBA biological aspect of ancestor

Genes annotated directly (2):
- cadm4 (cell adhesion molecule 4): enables, IBA
- pdcl3 (phosducin like 3): enables, IBA

GO term: vascular endothelial growth factor receptor 2 binding
Binding to a vascular endothelial growth factor receptor 2.
Identifier: GO:0043184
Synonyms: Flk-1 binding; kinase domain region binding; VEGF receptor 2 binding; VEGFR 2 binding
Parent terms: is a vascular endothelial growth factor receptor binding
